# determination of intestine left/right asymmetry (GO:0071908)

Organism: Mus musculus
Source: miEAA, GO Annotations indirect mature

microRNAs (2):
- mmu-miR-125b-2-3p
- mmu-miR-224-5p
